M1 macrophage, Dorsal skin
Mus musculus, CellMarker 2.0

Cell Ontology: CL:0000863
Papers: A Subset of TREM2 + Dermal Macrophages Secretes Oncostatin M to Maintain Hair Follicle Stem Cell Quiescence and Inhibit Hair Growth. Cell stem cell 2019 (PMID 30930146)
Tissue: Dorsal skin
Condition: normal

Marker genes (1):
- Ccr2 (C-C motif chemokine receptor 2): experiment (PMID 30930146)
